Organism: Rattus norvegicus
Source: Gene Ontology annotations
Aspect: biological process
Evidence codes: IEA electronic annotation; ISO sequence orthology

Genes annotated directly (3):
- Bmp7 (bone morphogenetic protein 7): involved in, IEA; ISO
- Bmp5 (bone morphogenetic protein 5): involved in, IEA; ISO
- Hif1a (hypoxia inducible factor 1 subunit alpha): acts upstream of or within, ISO

GO term: neural fold elevation formation
The process in which the lateral borders of the neural plate begin to migrate upwards to form the neural folds, caused by the proliferation of the underlying mesoderm.
Identifier: GO:0021502
Parent terms: is a anatomical structure formation involved in morphogenesis; part of neural fold formation
